Organism: Homo sapiens
Source: Enrichr library PFOCR Pathways 2023
Set type: genes read from a pathway figure of a published paper
Resource: https://pfocr.wikipathways.org/

Genes (11):
- APC (APC regulator of Wnt signaling pathway)
- LRP5 (LDL receptor related protein 5)
- LRP6 (LDL receptor related protein 6)
- SMAD2 (SMAD family member 2)
- SMAD3 (SMAD family member 3)
- SMAD4 (SMAD family member 4)
- SMAD5 (SMAD family member 5)
- SMAD7 (SMAD family member 7)
- SMURF2 (SMAD specific E3 ubiquitin protein ligase 2)
- TAFAZZIN (tafazzin, phospholipid-lysophospholipid transacylase)
- TGFB1 (transforming growth factor beta 1)

Gene set: PMC5685775 F2
Study: PMC5685775
